GO term: fatty acid elongase activity
Species: Saccharomyces cerevisiae S288C
Database: Gene Ontology annotations
Description: Catalysis of the reaction: a very-long-chain acyl-CoA + H+ + malonyl-CoA = a very-long-chain 3-oxoacyl-CoA + CO2 + CoA. This reaction is the first (condensation) step of the four-step fatty acid elongation cycle in the endoplasmic reticulum that extends fatty acids of C-16 or longer with an additional 2-C unit.
Identifier: GO:0009922
Synonyms: elongation of very long chain fatty acids activity; ELOVL; very-long-chain 3-ketoacyl-CoA synthase; very-long-chain 3-oxoacyl-CoA synthase; very-long-chain beta-ketoacyl-CoA synthase
Parent terms: is a acyltransferase activity, transferring groups other than amino-acyl groups
Aspect: molecular function
Evidence codes: EXP inferred from experiment; IBA biological aspect of ancestor; IEA electronic annotation; IMP mutant phenotype; RCA reviewed computational analysis

Genes annotated directly (3):
- ELO1 (fatty acid elongase ELO1): enables, IMP PMID:12684876; EXP PMID:9546663; IEA; IBA
- ELO2 (fatty acid elongase ELO2): enables, IMP PMID:12684876; IEA; IBA; RCA (part of very long-chain fatty acid biosynthetic process; occurs in cytosol; has input long-chain fatty acyl-CoA; has input malonyl-CoA(5-); has output 3-oxo-fatty acyl-CoA)
- ELO3 (fatty acid elongase ELO3): enables, IMP PMID:12684876; IEA; IBA; RCA (occurs in cytosol; has input long-chain fatty acyl-CoA; has input malonyl-CoA(5-); has output carbon dioxide; has output coenzyme A(4-))
